TMF1 (Homo sapiens): relations recorded in MSigDB transcription factor motif sets

TMF1 has its expression controlled by NRF1; REPIN1; TFAP4.